Organism: Homo sapiens
Source: miEAA, miRBase Seed family mature

microRNAs (1):
hsa-miR-1252-3p

microRNA set: AAAUGAG
